Organism: Homo sapiens
Source: Enrichr library Rare Diseases AutoRIF Gene Lists
Set type: genes associated with a disease
Resource: https://amp.pharm.mssm.edu/geneshot/

Genes (43):
- ABR (ABR activator of RhoGEF and GTPase)
- AJUBA (ajuba LIM protein)
- ALX4 (ALX homeobox 4)
- ARHGAP31 (Rho GTPase activating protein 31)
- ARHGEF1 (Rho guanine nucleotide exchange factor 1)
- BCR (BCR activator of RhoGEF and GTPase)
- CDC42 (cell division cycle 42)
- DLL4 (delta like canonical Notch ligand 4)
- DOCK6 (dedicator of cytokinesis 6)
- EGF (epidermal growth factor)
- EOGT (EGF domain specific O-linked N-acetylglucosamine transferase)
- FH (fumarate hydratase)
- HES1 (hes family bHLH transcription factor 1)
- HEY1 (hes related family bHLH transcription factor with YRPW motif 1)
- HOXD13 (homeobox D13)
- IQGAP1 (IQ motif containing GTPase activating protein 1)
- ISG15 (ISG15 ubiquitin like modifier)
- LMBR1 (limb development membrane protein 1)
- MSX1 (msh homeobox 1)
- MSX2 (msh homeobox 2)
- MYH9 (myosin heavy chain 9)
- NEB (nebulin)
- NELL1 (neural EGFL like 1)
- NOTCH1 (notch receptor 1)
- NOTCH2 (notch receptor 2)
- NOTCH3 (notch receptor 3)
- NOTCH4 (notch receptor 4)
- OGT (O-linked N-acetylglucosamine (GlcNAc) transferase)
- PAMR1 (peptidase domain containing associated with muscle regeneration 1)
- PORCN (porcupine O-acyltransferase)
- RAC1 (Rac family small GTPase 1)
- RBPJ (recombination signal binding protein for immunoglobulin kappa J region)
- RHO (rhodopsin)
- RHOA (ras homolog family member A)
- RUNX2 (RUNX family transcription factor 2)
- SCD (stearoyl-CoA desaturase)
- SRF (serum response factor)
- TBX3 (T-box transcription factor 3)
- TBX5 (T-box transcription factor 5)
- TRIO (trio Rho guanine nucleotide exchange factor)
- UBC (ubiquitin C)
- ZEB2 (zinc finger E-box binding homeobox 2)
- ZIC2 (Zic family zinc finger 2)

Gene list: Adams Oliver syndrome
